Organism: Drosophila melanogaster
Source: FlyEnrichr library GO Biological Process GeneRIF
Set type: genes linked to the term through PubMed papers that mention both

Genes (10):
- chic (chickadee)
- Notum (notum)
- Fer2 (48 related 2)
- fra (frazzled)
- AMPKalpha (AMP-activated protein kinase alpha subunit)
- foxo (forkhead box, sub-group O)
- Lkb1 (Lkb1 kinase)
- wg (wingless)
- Tre1 (Trapped in endoderm 1)
- shg (shotgun)

Gene set: regulation of locomotion (GO:0040012)
